microRNA set: LRRC42
Species: Homo sapiens
Database: miEAA, miRTarBase mature

microRNAs (12):
hsa-let-7a-5p, hsa-let-7d-5p, hsa-miR-124-3p, hsa-miR-149-5p, hsa-miR-30a-3p, hsa-miR-4264, hsa-miR-4793-5p, hsa-miR-5196-3p, hsa-miR-551b-5p, hsa-miR-615-3p, hsa-miR-622, hsa-miR-888-5p
